# facioscapulohumeral muscular dystrophy 4

Organism: Danio rerio
Source: Alliance of Genome Resources disease annotations
Evidence codes: IEA electronic annotation

A facioscapulohumeral muscular dystrophy characterized by adult onset of progressive muscle weakness of the face and upper extremity muscles with disease progression that has material basis in the combination of a heterozygous mutation in the DNMT3B gene on chromosome 20q11 and presence of a haplotype on chromosome 4 that is permissive for DUX4 expression.

Associated genes (4):
- dnmt3ba (DNA methyltransferase 3 beta, duplicate a): implicated via orthology, IEA based on DNMT3B (Hsa)
- dnmt3bb.1 (DNA methyltransferase 3 beta, tandem duplicate b.1): implicated via orthology, IEA based on DNMT3B (Hsa)
- dnmt3bb.2 (DNA methyltransferase 3 beta, tandem duplicate b.2): implicated via orthology, IEA based on DNMT3B (Hsa)
- dnmt3bb.3 (DNA methyltransferase beta, tandem duplicate b.3): implicated via orthology, IEA based on DNMT3B (Hsa)

Identifier: DOID:0060918
Synonyms: facioscapulohumeral muscular dystrophy 4, digenic; facioscapulohumeral muscular dystrophy type 4; FSHD4
Parent terms: is a digenic disease; is a facioscapulohumeral muscular dystrophy
